# Type 1 diabetes

Organism: Homo sapiens
Source: Harmonizome dataset GWAS Catalog SNP-Phenotype Associations
Set type: phenotype
Association: gene-phenotype associations by manual GWAS curation
Measurement: genetic association by data aggregation from genome-wide association and other genetic association studies

disease cluster belonging to disease group immune (Genetic Association Database)

Genes (50):
HLA-DQA1, HLA-DRA, PHTF1, SH2B3, ERBB3, CLEC16A, NAA25, CUX2, CTLA4, CTSH, PTPN2, CENPW, BLTP1, GSDMB, ZFP36L1, BACH2, GLIS3, SIRPG, CD69, IFIH1, PRKD2, LMO7, MEG3, IKZF4, UBASH3A,
LOC399716, EFR3B, TYK2, SKAP2, IL2RA, GAB3, CD226, CLEC2D, PRKCQ, COLEC10, PGM1, JAZF1-AS1, DNAH2, CLECL1, HPSE2, LOC100506457, LPAR3, ADAD1, TNP2, RASGRP1, FSTL4, LINC01104, IL25, CAPSL, IL7R

Link: https://www.ebi.ac.uk/gwas/search?query=Type 1 diabetes
